Set: receptor tyrosine kinase binding
Species: Homo sapiens
Database: Harmonizome dataset GO Molecular Function Annotations 2015
Description: Interacting selectively and non-covalently with a receptor that possesses protein tyrosine kinase activity. (Gene Ontology, GO_0030971)
Link: http://amigo.geneontology.org/amigo/term/GO:0030971
Set type: molecular function

Genes (44):
- ANGPT1 (angiopoietin 1)
- ANGPT2 (angiopoietin 2)
- ANGPT4 (angiopoietin 4)
- ARHGEF16 (Rho guanine nucleotide exchange factor 16)
- BLNK (B cell linker)
- DNAJA3 (DnaJ heat shock protein family (Hsp40) member A3)
- DOCK4 (dedicator of cytokinesis 4)
- DOK2 (docking protein 2)
- ELMO2 (engulfment and cell motility 2)
- FIZ1 (FLT3 interacting zinc finger 1)
- FLT3LG (fms related receptor tyrosine kinase 3 ligand)
- FNTA (farnesyltransferase, CAAX box, subunit alpha)
- FRS2 (fibroblast growth factor receptor substrate 2)
- GAB2 (GRB2 associated binding protein 2)
- GAS6 (growth arrest specific 6)
- HYAL2 (hyaluronidase 2)
- IRS1 (insulin receptor substrate 1)
- LRP4 (LDL receptor related protein 4)
- MYOC (myocilin)
- NCK1 (NCK adaptor protein 1)
- NRG1 (neuregulin 1)
- NRG3 (neuregulin 3)
- PCNA (proliferating cell nuclear antigen)
- PIK3R1 (phosphoinositide-3-kinase regulatory subunit 1)
- PIK3R2 (phosphoinositide-3-kinase regulatory subunit 2)
- PITPNM3 (PITPNM family member 3)
- PLCG1 (phospholipase C gamma 1)
- PTPN1 (protein tyrosine phosphatase non-receptor type 1)
- PTPN11 (protein tyrosine phosphatase non-receptor type 11)
- PTPN14 (protein tyrosine phosphatase non-receptor type 14)
- PTPN2 (protein tyrosine phosphatase non-receptor type 2)
- RACK1 (receptor for activated C kinase 1)
- SH2B2 (SH2B adaptor protein 2)
- SHC1 (SHC adaptor protein 1)
- SHC2 (SHC adaptor protein 2)
- SHC3 (SHC adaptor protein 3)
- SHC4 (SHC adaptor protein 4)
- SOCS5 (suppressor of cytokine signaling 5)
- SQSTM1 (sequestosome 1)
- TOB1 (transducer of ERBB2, 1)
- TP53 (tumor protein p53)
- TRAT1 (T cell receptor associated transmembrane adaptor 1)
- YWHAG (tyrosine 3-monooxygenase/tryptophan 5-monooxygenase activation protein gamma)
- ZPR1 (ZPR1 zinc finger)
